Organism: Homo sapiens
Source: Enrichr library Jensen DISEASES
Set type: genes associated with a disease
Resource: http://diseases.jensenlab.org/

Genes (18):
- BCAS4 (breast carcinoma amplified sequence 4)
- EFTUD2 (elongation factor Tu GTP binding domain containing 2)
- TXNL4A (thioredoxin like 4A)
- NODAL (nodal growth differentiation factor)
- CHD7 (chromodomain helicase DNA binding protein 7)
- LRRTM1 (leucine rich repeat transmembrane neuronal 1)
- VIPAS39 (VPS33B interacting protein, apical-basolateral polarity regulator, spe-39 homolog)
- SHH (sonic hedgehog signaling molecule)
- TBX22 (T-box transcription factor 22)
- FGFR2 (fibroblast growth factor receptor 2)
- FAM20C (FAM20C golgi associated secretory pathway kinase)
- DHX29 (DExH-box helicase 29)
- ATP8A2 (ATPase phospholipid transporting 8A2)
- MOCS3 (molybdenum cofactor synthesis 3)
- CHD2 (chromodomain helicase DNA binding protein 2)
- SATB2 (SATB homeobox 2)
- EAF2 (ELL associated factor 2)
- HOXA2 (homeobox A2)

Gene list: Choanal atresia
